Organism: Rattus norvegicus
Source: Rat Genome Database, Mammalian Phenotype annotations

Genes whose perturbation gives this phenotype (2):
- Ngly1 (N-glycanase 1): PMID:32259258
- Dmd (dystrophin): PMID:25310701

Phenotype: decreased tibialis anterior weight
redcution in the weight of the muscle of the shin that is responsible for dorsiflexion and inversion of the foot
Identifier: MP:0009428
Synonyms: decreased TA weight; reduced TA weight; reduced tibialis anterior weight
Parent terms: is a abnormal tibialis anterior weight
